# lung-associated mesenchyme development (GO:0060484)

Organism: Homo sapiens
Source: miEAA, GO Annotations indirect mature

microRNAs (8):
hsa-miR-1-3p hsa-miR-125b-5p hsa-miR-186-5p hsa-miR-190a-3p hsa-miR-19b-1-5p hsa-miR-5011-5p hsa-miR-5580-3p hsa-miR-6083
